# MP:0009503 abnormal mammary gland duct morphology

Organism: Mus musculus
Source: Enrichr library MGI Mammalian Phenotype 2017
Set type: genes associated with a phenotype

Genes (14):
- Adam17 (a disintegrin and metallopeptidase domain 17)
- Bcl2l11 (BCL2 like 11)
- Becn1 (beclin 1, autophagy related)
- Brca1 (breast cancer 1, early onset)
- Cav1 (caveolin 1, caveolae protein)
- Cebpb (CCAAT/enhancer binding protein beta)
- Ddr1 (discoidin domain receptor family, member 1)
- Erbb3 (erb-b2 receptor tyrosine kinase 3)
- Gpat4 (glycerol-3-phosphate acyltransferase 4)
- Lif (leukemia inhibitory factor)
- Mfge8 (milk fat globule EGF and factor V/VIII domain containing)
- Robo1 (roundabout guidance receptor 1)
- Slit2 (slit guidance ligand 2)
- THUMPD3-AS1
